# Keshan disease

Organism: Homo sapiens
Source: Enrichr library Rare Diseases GeneRIF ARCHS4 Predictions
Set type: genes associated with a disease
Resource: https://www.ncbi.nlm.nih.gov/gene/about-generif

Genes (200):
ACP5, ADA2, ADAMDEC1, ADAP2, ADORA2A, ADPRH, AIF1, AMPD3, ARHGAP31, ASAH1, BCL3, C1QA, C1QB, C1QC, C3AR1, CAPG, CCR1, CCR5, CCRL2, CD14, CD163, CD180, CD19, CD274, CD4,
CD40, CD48, CD53, CD68, CD74, CD79A, CD80, CD83, CD84, CD86, CH507-9B2.1, CIITA, CLEC4A, CMKLR1, CPVL, CREG1, CSF1R, CST3, CTSB, CTSD, CTSH, CTSZ, CXCL16, CYBA, DRAM1,
DUSP5, EBI3, EHD1, EMILIN2, FCER1G, FCER2, FCGR2B, FCGRT, FERMT3, FGD2, FMNL3, FNIP2, FOLR2, FPR3, FTL, FUCA1, GGTA1P, GM2A, GPR132, GPR84, GRN, HCK, HLA-A, HLA-DMA, HLA-DMB,
HLA-DOA, HLA-DPA1, HLA-DPB1, HLA-DQA1, HLA-DQA2, HLA-DQB1, HLA-DRA, HLA-DRB1, HLA-DRB3, HLA-DRB4, HLA-DRB5, IFI30, IFI35, IFNGR2, IGSF6, IL10RA, IL1RN, IRF5, IRF7, IRF8, KCNN4, LAP3, LAPTM5, LGALS9, LGMN,
LHFPL2, LILRB1, LILRB2, LILRB4, LILRB5, LY86, LY96, LYN, MAN2B1, MAP3K8, MAPKAPK2, METRNL, MGAT1, MMP19, MOB3C, MS4A4A, MS4A6A, MS4A7, MSC, MSR1, MYO1G, MYO9B, NAPSB, NCF1C, NCKAP1L,
NFKB1, NFKB2, NFKBIE, NINJ1, NPC2, NPL, NR1H3, OAS1, OSCAR, PIK3AP1, PIK3R5, PIK3R6, PILRA, PKD2L1, PLA2G7, PLAUR, PLEK, PLEKHO1, PLEKHO2, POLD4, PRKCD, PSAP, PTPN6, RAB20, RAB7B,
RAPGEF1, RASSF4, RELB, RFTN1, RNASE1, RNASE6, RNASET2, RNF19B, SAMHD1, SCPEP1, SIGLEC1, SIGLEC9, SLAMF1, SLAMF7, SLAMF8, SLC15A3, SLC2A6, SLC43A2, SOCS3, SOD2, SQOR, SRC, STAB1, STX11, SYK,
TAP1, TBXAS1, TFEB, TFEC, THEMIS2, TICAM1, TNF, TNFAIP2, TNFRSF14, TNFRSF1B, TNFSF13, TNFSF9, TNIP1, TOM1, TPP1, TRAF1, TREM2, TSPAN33, TYMP, TYROBP, UNC93B1, VSIG4, WDFY4, XXBAC-BPG246D15.9, ZC3H12A
